ADNP (activity dependent neuroprotector homeobox)
Homo sapiens, ChEA3 tissue library, liver

Content: genes co-expressed with the factor in samples of this tissue

Co-expressed genes (300):
TIAL1, ZNF70, SENP2, ZNF320, GPATCH2, ZNF100, PCNX2, ZNF280B, SMARCC2, CDC42SE1, EFR3B, ZNF284, DCUN1D3, SERAC1, GCM1, ZNF66, DNAJB5P1, CNKSR2, PPM1N, SRGAP1, CPEB1, MTHFD2P1, LMO3, LRRC37A, CCDC6,
TRIM72, ZNF652, LLNLF-187D8.1, GPR85, OTUD3, ZNF285, MYOG, SYT14, ZNF527, RPS3AP46, RPGRIP1, CTD-2062F14.2, BLTP3A, DCLRE1C, ZSCAN23, HMGN1P14, RAD52, MAGED4, NEK8, RNASEH2B, PCDHB1, EYA1, RP11-350G24.2, SCRG1, RP11-93O17.2,
UBTFL9, RP11-43P5.1, PARD6B, ROR1, ELAVL3, TOX4, CELF5, TRIML2, CSF2RA, RP11-503N18.5, EMX2, CACNA1A, RP5-994D16.11, CD3G, ADRB1, PPIL6, RP11-113I24.1, GBP1P1, BCDIN3D, CDKL1, CNR2, RPL3, KHDC1, MYO3B, KLLN,
TRO, AC091493.1, PLAG1, FAM110D, GRIA4, KIAA1210, FAM76A, PGBD4, RPS2P45, SFI1, RP11-358L22.2, RP5-928E24.4, SUZ12P1, ZNF268, MYO9A, GABBR2, ANK3, NTNG1, DPP6, KAT7, ASAP1, SPATA17, EIF4G2, DDX39B, ZNF827,
SBNO1, FAM193A, KIF3B, UBE4B, FGF8, CFAP157, FKBP9P1, ZNF333, RP11-820K3.2, CHST5, SCUBE1, RALGAPB, ZNF738, RP11-154D6.2, NSD1, ZNF688, SNHG33, FGF18, RABGAP1, SRGAP2B, AC003002.6, ZSWIM1, MSX1, TNFRSF13C, UBXN7,
PDGFA, KDM5B, IREB2, RP11-112L18.1, ZNF26, SLC26A4, TRRAP, GDPGP1, IGF1R, CEP83, GON4L, ARHGAP44, MAPKBP1, BROX, RIPPLY3, CMTM4, FRS2, MIR9-1HG, KLC1, STAG2, ZDHHC15, PCDH17, DNASE1, CBLIF, RBPJ,
RP11-354K4.1, PLAGL2, FBXL17, USF1, AC008686.1, DPPA4, GDAP2, CCDC93, CYCSP35, MGA, RAD17P1, OR7E148P, HTATSF1P1, RP11-435I10.5, C19orf44, MED13L, FAM110B, IL1RAPL1, CNOT6, GSK3B, RP11-111M22.2, MAB21L1, PHB2, DNMT3A, CRB1,
RP11-701H24.9, KPNB1, RP11-540D14.8, IL5RA, SLC25A48, BTBD7, SPIN1, CHD6, TSPYL3, SHOX, ZRSR2, DOCK1, RPL23A, ZMYM4, AC004386.4, ARID1A, PAFAH1B2, ZNF609, TP53BP1, NOP56, POU2F1, NOP58, ZNF431, ARFGEF1, ALG14,
PXYLP1, C10orf67, SENP5, QSER1, EIF4G3, UBAP2L, CCR4, RSRC1, CNOT1, ZMYM2, RP11-708H21.1, CYP2T3P, ANKRD13D, EIF4A1, DNAJC13, NCOA6, TNRC6B, CDC5L, PHIP, WASF2, ZNF426, ADCY9, HNRNPA1P54, SLC39A10, SLC60A2P1,
OR7E55P, EP300, SLU7, ZBED4, WNT3, SKIC3, LCOR, VPS35, INTS6, CD47, SDC3, RP11-451G4.2, CBL, KCNA4, SIN3A, MS4A2, ZNF638, CARMIL1, PPP4R1, TBR1, RPL9P16, TCF12, ZNF532, FERRY3, SLC30A7,
DDX52, ZNF43, ZNF578, RPS8, AAK1, SCAF8, USP27X, DDX43P1, CUL3, ARID5B, CDKL5, RBMXL3, RP11-308D16.1, RBM14-RBM4, RP11-537I16.2, ABC7-42418200C9.1, FANCD2, ZMIZ1, ARID2, SLITRK4, HINT3, NSD3, RP11-584P21.4, NABP1, UBTFL11,
WDR36, ZFYVE26, MOSPD2, FAF2P1, WAC, KDM3B, ZNF217, PLCE1, CACNA1D, TNFSF13B, RBFOX3, AKAP10, TMEM131, EMSY, ZNF730, UST, CEP152, PCDHA8, ANKIB1, RP11-344N17.6, TUT4, RP11-185O21.1, RP5-1106H14.1, MALRD1, PRR14L
